transferase activity, transferring alkyl or aryl (other than methyl) groups
Drosophila melanogaster, Gene Ontology annotations

Catalysis of the transfer of an alkyl or aryl (but not methyl) group from one compound (donor) to another (acceptor).

Identifier: GO:0016765
Synonyms: transferase activity, transferring alkyl or aryl groups, other than methyl groups
Parent terms: is a transferase activity
Child terms with annotated genes: glutathione transferase activity (39); hydroxymethylbilane synthase activity (1); methionine adenosyltransferase activity (1); prenyltransferase activity (15); spermidine synthase activity (1); alkylglycerone-phosphate synthase activity (1); tRNA-uridine aminocarboxypropyltransferase activity (2); spermine synthase activity (1); deoxyhypusine synthase activity (1); N-acylneuraminate-9-phosphate synthase activity (1); tRNA dimethylallyltransferase activity (1); 2-(3-amino-3-carboxypropyl)histidine synthase activity (2); rRNA small subunit aminocarboxypropyltransferase activity (1)
Aspect: molecular function
Evidence codes: IEA electronic annotation

Genes annotated directly: enables, IEA (6):
Coq2, Cox10, Dhdds, Fpps, heix, Tango14

Further genes annotated to more specific terms (61):
GstD10, Agps, GstE9, CG4338, GstD2, Mgstl, CG33177, GstD7, Fnta, GstE7, Dtwd2, qm, se, GstD6, Dhps, GstE10, GstT1, GstZ2, GstO3, RabGGTa, GstE8, GstE5, temp, GstE6, GstE3,
Fntb, qless, Dph2, GstD4, GstE13, Pdss2, CG2006, GstS1, GstE1, Sms, GstD11, GstD9, GstT2, NANS, Hmbs, GstE11, GstE14, GstE12, CG31381, Dph1, GstD5, GstZ1, GstD8, GstE4, GstE2,
GstD1, GstT3, RabGGTb, CG33178, Sam-S, SpdS, GstT4, GstO2, GstO1, gfzf, betaggt-I
